Organism: Homo sapiens
Source: Enrichr library Virus-Host PPI P-HIPSTer 2020
Set type: human proteins that interact, or are predicted to interact, with a virus or viral protein
Resource: http://phipster.org/

Genes (66):
ADRB1 ADRB2 ADRB3 APP ATM BAG3 BRCA1 CCR5 CD8A CDK2 CSNK2A1 CTNNB1 CUL3 DRD5 EP300 ESR1 FN1 GRB2 HGS HSPA4 HSPA5 HSPA8 HTR5A MDM2 MSN
NPFFR2 OPRD1 OPRL1 OR10A4 OR10G3 OR10G8 OR10J1 OR1S2 OR2F1 OR2M2 OR4E1 OR51A2 OR51I2 OR51T1 OR51V1 OR52I1 OR52N4 OR56B4 OR5I1 OR6C6 OR6M1 OR7E24 PSMD1 RAD23B SFN
SRC SSTR1 STAT1 STAT3 TAAR5 TRIB3 TRIM28 TUBA1A VARS1 VCAM1 YWHAB YWHAE YWHAG YWHAH YWHAQ YWHAZ

Gene set: Human betaherpesvirus 6 U12exon1-2, GCR (gene: U12exon1-2)
